# ZNF25 (zinc finger protein 25)

Organism: Homo sapiens
Source: ChEA3 tissue library, hematopoietic
Content: genes co-expressed with the factor in samples of this tissue

Co-expressed genes (300):
CFAP144, TRBVA, MYH16, RP11-122G18.9, TP53TG3B, SLC5A7, RP11-312P21.2, TRBV10-2, TP53TG3, AADACL2, KCTD9P1, KL, RP3-522J7.5, RAC1P7, RRP8, RPL7P11, IGSF10, RP11-5K16.3, KRT18P31, CLIC4P1, RP11-1174L13.2, RP11-29B11.5, RP11-116B19.2, TRIM42, RP11-291O7.1,
TP53TG3D, TP53TG3C, RP11-476C8.2, INPP4B, KDM4D, ABCF1, PRKAR1A, RP11-1134I14.6, ROBO2P1, CTC-575C13.3, BMS1P15, PGAM1P3, OR2S2, THBS3, VPS45, ASXL1, RP5-934G17.6, TRBV27, DNAJC19P5, TRBV23OR9-2, SOX30, VNN1, RABL3, NEK9, RNF38,
RP11-810P12.1, SFR1P1, KCNJ5-AS1, FGF6, STX5, RP11-468H14.1, CBX3P4, PSPC1, AADAT, SLED1, RPS3AP44, SLX9P1, RELCH, RNFT1, ZNF519P4, TVP23BP2, OLFM3, RP11-692C23.1, MTCO2P20, DCUN1D2, SLC2A9, RP11-554D14.3, MTATP6P20, FBXL14, CYCSP6,
GGTA2P, NDUFS5P1, RP3-492P14.2, RP11-439A17.5, WDR38, PDCD6IPP1, SH3GL1P1, DDX3P2, AC002310.10, MINAR1, RP11-718B12.5, THAP10, PTPN21, SNRPN, FOXI1, NAPB, TM9SF3, ABHD13, ZNF254, UBR3, WDR35, OR1R1, SCARB2, YIPF6, MRAP,
SH2D2A, NEURL2, GPR21, SGCG, CSTF2T, RP1-209B5.2, TRAT1, DDX11L2, RP11-462B18.3, RP11-677M14.6, TRBV5-1, OR6W1P, CYCSP28, AQP8, DCT, PRSS37, RP11-183E9.2, ZNF658B, BTN3A1, SCX, AP000295.9, BEND3, CMAHP, RPL23AP67, AC090958.1,
RP11-255E6.5, PTPRH, LARP1BP1, RP11-304F15.5, CTD-2230M5.1, CDK8, RP11-927P21.9, EFHC2, CGRRF1, EGLN1, RP11-452D2.1, ALKBH5, CTD-2207O23.12, BMS1P22, ASPH, NDUFAB1P1, PLAAT2, CSMD3, GALR2, TNMD, SLC44A1, DCAF12L2, GYG1, XPNPEP2, ASAH1,
ADSS2, RP11-804M7.2, RP11-456J20.1, CROCCP5, ZNF736P8Y, TPK1, OR14A16, IPO13, BMS1P8, CTSZ, AL050303.12, IRAK3, CCER2, RP11-403D15.1, WDFY3, PRPS1P2, ITGB2, CDV3, NFIL3, WDR11, AC004076.9, RP1-309K20.6, RAB4A, EXT1, SRSF3,
SHLD2P1, RPLP1P13, AC008984.5, AC069282.6, OXT, CD46, RP11-584P21.4, INTS6L, RP11-54C4.2, SMCO4, TTYH2, STK38L, LAIR2, RBMS3, TLR2, EGLN3P1, FGR, ZFP28, TWF1P1, RGS1, MPL, LYN, LMOD1, HCG27, PSAP,
RPL7P60, PPP2R5C, PPIAP27, TLR4, LPGAT1, UBE3A, TRIM60P16, RP3-468K18.7, SOCS2, RPL7AP12, DZIP1, ZNF668, MS4A14, C3AR1, PTPRC, ARHGEF11, PPP3R1, ZFP90, C4orf50, OR7E33P, RAB1A, FERP1, TMPRSS5, RP11-344N17.6, SLC24A3,
DNAJC11, GBE1, AC068831.17, FPGT, NACC2, DDTL, VSIR, RWDD4, PACC1, PNMA3, MTM1, VCAN, ZNF490, CTA-246H3.11, ARRDC2, RP11-577H5.1, RP4-663N10.2, ZNF185, GEMIN8P2, RHOBTB2, SUCNR1, CYSRT1, RP11-351N4.4, SNX11, RPS3AP50,
NCF2, PIGN, RP13-395E19.4, TNFAIP2, CDC42, RP11-85L21.5, CALHM2, GDF3, DMXL2, PARP8, AC097721.1, TCIRG1, TERF1P2, STX2, RNF166, CTD-2538A21.1, THEMIS2, FAF2, ALDH4A1, CTSS, G3BP2, PIK3R4, AC005042.3, CCDC196, PPM1E,
TCAF1, CYP2C56P, OR6D1P, PPP6C, LYZ, RPL7P42, FAM168A, SERPINA1, OR1X5P, FAM110A, PLXNB2, TRBV28, R3HCC1L, TMEM181, EME2, SS18, DICER1, KCTD12, PLBD2, RP11-651P23.4, RAB18, SNRPEP10, FCN1, DYNC1LI1, PPT2-EGFL8
